# Anodontia of Permanent Dentition

Organism: Rattus norvegicus
Source: Rat Genome Database disease ontology annotations
Evidence codes: ISO sequence orthology

Genes annotated directly (1):
- Sbds (Sbds, ribosome maturation factor): ISO from ClinVar PMID:12496757

Identifier: DOID:9007212
Synonyms: Absence of Permanent Teeth
Parent terms: is a anodontia
